Organism: Sus scrofa
Source: miEAA, miRBase Chromosomes precursor

microRNAs (13):
ssc-mir-129b, ssc-mir-335, ssc-mir-4337, ssc-mir-29b-1, ssc-mir-671, ssc-mir-196b-1, ssc-mir-148a, ssc-mir-29a, ssc-mir-183, ssc-mir-96, ssc-mir-182, ssc-mir-196b-2, ssc-mir-490-1

microRNA set: Chromosome 18
